Gene list: PMC7940623-41467 2021 21725 MOESM11 ESM.xlsx-Extended Data Table 9 regulons-ETV5 Extended ETV5
Species: Homo sapiens
Database: Enrichr library Rummagene transcription factors
Study: PMC7940623
Set type: gene sets mined from supplementary tables of open-access papers
Resource: https://rummagene.com/

Genes (9):
CFLAR, TTPAL, PDE2A, FRMD4A, PTGIR, RAPGEF4, MAP4K2, JUP, SPRED1
